# Mast cell, Undefined

Organism: Mus musculus
Source: CellMarker 2.0
Tissue: Undefined
Condition: normal

Marker genes (22):
- Fc-epsilon RI-alpha: company (PMID )
- Gzmb (granzyme B): experiment (PMID 33547048)
- Integrin beta-7: company (PMID )
- Cr2 (complement receptor 2): reported as CD35; company (PMID )
- Spn (sialophorin): company (PMID )
- Il5ra (interleukin 5 receptor, alpha): reported as CD125; company (PMID )
- Kit (Kit proto-oncogene receptor tyrosine kinase): reported as CD117; company (PMID )
- Mcpt8 (mast cell protease 8): experiment (PMID 33547048)
- Fcgr1 (Fc receptor, IgG, high affinity I): reported as CD64; company (PMID )
- Il3ra (interleukin 3 receptor, alpha chain): reported as CD123; company (PMID )
- Ms4a2 (membrane-spanning 4-domains, subfamily A, member 2): experiment (PMID 33547048)
- Cma1 (chymase 1, mast cell): experiment (PMID 33547048)
- Il6ra (interleukin 6 receptor, alpha): reported as CD126; company (PMID )
- Ptprc (protein tyrosine phosphatase receptor type C): company (PMID )
- IL-33R: company (PMID )
- Cpa3 (carboxypeptidase A3, mast cell): review (PMID 34850092)
- Prss34 (serine protease 34): experiment (PMID 33547048)
- Fut4 (fucosyltransferase 4): reported as CD15; company (PMID )
- Cd24a (CD24a antigen): company (PMID )
- Cd9 (CD9 antigen): company (PMID )
- Fcer1a (Fc receptor, IgE, high affinity I, alpha polypeptide): experiment (PMID 33547048)
- Csf2ra (colony stimulating factor 2 receptor, alpha, low-affinity (granulocyte-macrophage)): reported as CD116; company (PMID )

Cell Ontology: CL:0000097
Papers: E-cadherin is regulated by GATA-2 and marks the early commitment of mouse hematopoietic progenitors to the basophil and mast cell fates. Science immunology 2021 (PMID 33547048) | Integration of single cell data by disentangled representation learning. Nucleic acids research 2021 (PMID 34850092)
